Organism: Xenopus tropicalis
Source: Alliance of Genome Resources disease annotations
Evidence codes: IEA electronic annotation

Associated genes (1):
- ltbp3 (latent transforming growth factor beta binding protein 3): implicated via orthology, IEA based on LTBP3 (Hsa)

Disease: geleophysic dysplasia 3
A geleophysic dysplasia that has material basis in heterozygous mutation in the LTBP3 gene on chromosome 11q13.1.
Identifier: DOID:0111727
Synonyms: GPHYSD3
Parent terms: is a autosomal dominant disease; is a geleophysic dysplasia
